medulla intrinsic neuron Mi3
Drosophila melanogaster, Alliance of Genome Resources curated wild-type expression

Medulla intrinsic wide-field neuron with both fine and bleb-type arborizations in medulla layers M3, M6 and M8, but with only fine arborizations in medulla layer M9 (Morante and Desplan, 2008; Fischbach and Dittrich, 1989).

Identifier: FBbt:00003778
Synonyms: medullary intrinsic neuron Mi3; Mi3
Parent terms: is a medulla intrinsic columnar neuron; is a optic lobe wide-field columnar neuron

Genes expressed here (1):
- ey (eyeless): (adult stage, in situ reporter) PMID:18403201
